Organism: Canis lupus familiaris
Source: Gene Ontology annotations
Aspect: biological process
Evidence codes: IBA biological aspect of ancestor; IEA electronic annotation

Genes annotated directly (6):
- TOP1 (DNA topoisomerase I): involved in, IEA; IBA
- TOP3B (DNA topoisomerase III beta): involved in, IEA; IBA
- TOP2B (DNA topoisomerase II beta): involved in, IEA
- TOP3A (DNA topoisomerase III alpha): involved in, IEA; IBA
- TOP2A (DNA topoisomerase II alpha): involved in, IEA
- HMGB2 (high mobility group box 2): involved in, IEA

GO term: DNA topological change
The process in which a transformation is induced in the topological structure of a double-stranded DNA helix, resulting in a change in linking number.
Identifier: GO:0006265
Parent terms: is a DNA metabolic process; is a DNA conformation change
